autophagosome assembly (GO:0000045)
Drosophila melanogaster, FlyEnrichr library GO Biological Process GeneRIF Predicted zscore

Set type: genes predicted for the term from their co-expression with genes already linked to it

Genes (56):
Abp1, ADD1, ago, Apc2, aPKC, Aps, Atg13, cact, Cbl, Cdc6, chif, chm, chn, Cp190, CtBP, Cul1, CycE, da, Dcp-1, Drep1, Drep2, ebi, eIF4B, for, Gug,
hb, Hip14, Hsf, Jarid2, Kdm4A, Kdm5, kuk, lola, Mad, mbt, MED24, mnb, Pc, pcs, pea, Ptp61F, rdx, retn, RhoGAPp190, S6KL, Sfmbt, Sirt1, smo, Spt6, Stim,
Su(H), SuUR, Tl, Top1, tor, Utx
